Transcription factor: ZNF155 (zinc finger protein 155)
Species: Homo sapiens
Database: ChEA3 tissue library, adipose
Content: genes co-expressed with the factor in samples of this tissue

Co-expressed genes (300):
ZNF416, NDUFAF7, ZNF582, CCDC43, COIL, ZNF613, C10orf88, FASTKD3, RBBP9, TMEM117, DHX32, SDAD1P1, ABHD10, PEX12, DDX20, DNAJC28, RANBP6, ARMCX5, RARS2, LZIC, TIPRL, FASTKD2, POLR2B, AASDH, ANKRA2,
RPE, CCDC126, TMCO1, MRPL50, SLC30A6, ZBED8L, CAAP1, MKRN2, VEZT, THAP1, GTF2E1, KLHL20, ELMOD2, ZNF597, FASTKD1, CHCHD7, ZNF184, DCLRE1A, TRIAP1, MMADHC, JKAMP, CETN2, GNPAT, SLC30A9, BBS4,
TOMM70, ARL6, ATAD1, YME1L1, RMDN2, FAM114A2, PUS3, ZBTB6, ABRAXAS2, CMTR2, PGBD1, MICU2, LDAH, RDH14, TRMT10C, RBM18, ZNF879, HSF2, NECAP1, USO1, TMED10, VIPAS39, MTFR1, RAB3GAP1, PDSS2,
MSANTD4, TRMT11, RMND1, ZUP1, DCPH1, ATMIN, EID2B, WDCP, TEFM, CISD1, ZNF230, GLO1, MED20, GSTA4, MICU1, MRPS35, TRIM23, OMA1, QRSL1, PLRG1, KBTBD6, AGK, RLIG1, C18ORF21, CPSF3,
PCGF6, ACTR10, TRAPPC13, VPS37A, ARL1, COMMD8, MIS12, COX15, LNP1, MTRF1, COPS4, MAGT1, IBTK, TMEM167A, EIF2S1, GUF1, NIF3L1, TIMM17A, PSMC2, ZNF45, ZNF132, FBXO28, PSMD10, IARS2, RBM45,
BTBD1, PSMA4, MTERF3, GTPBP8, PIGK, IFTAP, ZNF565, ZNF770, LYPLA1, ECI2, TSNAX, OXSM, TCAIM, SLC25A14, SLC39A9, UFM1, YAE1, FPGT, SPRTN, CEP20, SLC25A46, ABCD3, VTA1, UBA3, TMEM184C,
SFR1, CCNG1, RNF170, ANKRD13C, AP1AR, DESI2, GPR180, ZW10, ZNF229, RARS1, FAM218A, ETAA1, ZNF214, POLR3F, STYX, ADPRM, ASF1A, TIGD7, KLHL12, ACTR6, TCP1, ABCB10, ERLIN2, MRPL30, GTF2H3,
ZNF354A, NKIRAS1, OLA1, TWF1, ZFP28, ATP6V1D, AADAT, MBLAC2, MRPL45, SHLD3, METTL18, KYAT3, ZKSCAN8P1, SMG8, DCAF17, VPS45, ZNF287, PSMA1, SMU1, GORAB, HADHA, AASDHPPT, MRPL35, NKAPD1, LYSMD1,
ZNF691, ZNF17, MED7, ALG2, WDR5B, APTX, GRSF1, ITFG1, ZCCHC10, FIG4, AZI2, ZNF607, ZNF271P, KIAA1586, ATP5PB, CLP1, SLC39A6, LTV1, BFAR, RIMOC1, ZBED8, SAXO6, HADHB, COMMD2, EIF3M,
MRPS10, C1orf74, EXTL2, SMIM13, TRMT10A, ZNF491, CASP7, TFB2M, RP11-111K18.1, RBMX2, TBK1, PDCD6IP, KANSL2, RTN4IP1, TDG, ZNF146, DBR1, OSGEPL1, ALG6, RWDD4, COPB1, C5orf22, BIVM, MRPL44, EIF2A,
GSKIP, YIPF1, ANO10, RAP1GDS1, FKTN, TMX2, CUL2, URI1, MRPL1, PDCD2, DCTN4, C5orf15, TFAM, UPRT, RPL6, SIKE1, ATG4A, C8orf76, GHITM, ASNSD1, ZC3H15, UQCRC2, PREPL, ELP1, NCBP2,
ZNF181, NARS1, THAP9, ENOPH1, ZNF671, ZSCAN9, CHCHD3, SLC9A6, DNAJC25-GNG10, PMS2, LYRM2, AFG3L2, ALKBH1, VAMP7, COQ3, TMEM69, SPATA31H1, PFDN4, ERCC8, ORC5, ZMPSTE24, GATC, SEC23A, GDI2, ZNF239
